Organism: Mus musculus
Source: miEAA, miRTarBase mature

microRNAs (1):
- mmu-miR-3074-2-3p

microRNA set: Nuggc
